Organism: Mus musculus
Source: Alliance of Genome Resources curated wild-type expression
Aspect: anatomical structure

Genes expressed here (12):
- Adcy3 (adenylate cyclase 3): (TS28, knock-in reporter)
- Atp6v0a4 (ATPase, H+ transporting, lysosomal V0 subunit A4): (TS28, immunohistochemistry) PMID:27368196
- Atp6v1b1 (ATPase, H+ transporting, lysosomal V1 subunit B1): (TS28, immunohistochemistry) PMID:27368196
- B3galt2 (UDP-Gal:betaGlcNAc beta 1,3-galactosyltransferase, polypeptide 2): (TS28, knock-in reporter)
- Efemp2 (epidermal growth factor-containing fibulin-like extracellular matrix protein 2): (TS28, knock-in reporter)
- Gabbr1 (gamma-aminobutyric acid type B receptor subunit 1): (TS28, knock-in reporter)
- Grik5 (glutamate receptor, ionotropic, kainate 5 (gamma 2)): (TS28, knock-in reporter)
- Hoxa13 (homeobox A13): (TS28, RT-PCR) PMID:10210434
- Mmp17 (matrix metallopeptidase 17): (TS28, knock-in reporter)
- Rgs2 (regulator of G-protein signaling 2): (TS28, knock-in reporter)
- Sema5a (sema domain, seven thrombospondin repeats (type 1 and type 1-like), transmembrane domain (TM) and short cytoplasmic domain, (semaphorin) 5A): (TS28, knock-in reporter)
- Tmprss2 (transmembrane protease, serine 2): (TS28, RT-PCR) PMID:16428450

Structure: ampullary gland
Identifier: EMAPA:35123
Parent terms: is a male accessory gland; part of male reproductive system
